Gene list: FREE THYROXINE CONCENTRATION
Species: Homo sapiens
Database: Enrichr library GWAS Catalog 2025
Set type: genes mapped to variants associated with a trait
Resource: https://www.ebi.ac.uk/gwas

Genes (22):
AADAT, ACMSD, B4GALT6, BEND7, CA8, DIO1, DIO2, FNBP4, GLIS3, ID4, JAZF1, LHX3, MC4R, NCOR1, NEK6, NUCKS1, PACSIN1, SLC17A4, SLCO1B1, SNX29, USP3, ZGRF1
